regulation of cellular amide metabolic process (GO:0034248)
Caenorhabditis elegans, WormEnrichr library Coexpression Predicted GO Biological Process 2018

Set type: genes predicted for the term from their co-expression with genes already linked to it

Genes (200):
aak-1, acly-2, agef-1, alkb-8, ama-1, apc-1, apc-17, aspm-1, atl-1, atm-1, cand-1, cars-1, catp-6, cdc-48.2, ced-7, chc-1, clk-2, cmtr-1, cogc-1, cogc-4, coh-4, cpsf-1, cra-1, csr-1, cua-1,
cul-3, daf-2, dcr-1, ddb-1, depd-5, dhc-1, dis-3, disl-2, dna-2, dog-1, ears-1, eat-3, eel-1, egl-45, ego-1, ego-2, elpc-1, F25G6.9, F26F2.7, F44E7.4, F46F11.1, F52C6.3, F55F10.1, farl-11, fbf-2,
fln-1, gcn-1, gcn-2, gex-3, gmps-1, gop-1, gpa-16, hcp-1, hcp-2, hecd-1, him-1, him-6, hpo-29, hrde-1, hsp-1, hsp-90, htp-3, iars-1, iars-2, imb-3, ints-1, ints-2, K02F3.12, K10C3.5, K12D12.5,
klp-19, lars-1, let-363, let-711, let-765, letm-1, lin-13, lpd-3, luc-7L3, M04F3.5, marc-6, mars-1, mel-28, met-2, mlst-8, mre-11, mrp-7, msh-5, msh-6, mut-14, mut-7, nmy-2, nol-6, nos-1, npp-10,
npp-14, npp-15, npp-21, npp-3, npp-6, npp-9, nrde-2, nsun-2, ocrl-1, pad-1, par-4, parg-1, parn-1, pezo-1, phka-1, pifk-1A, pigk-1, plk-2, pms-2, pold-1, pole-1, polq-1, ppw-1, prde-1, prg-1,
prmt-5, prp-8, psme-4, qars-1, qns-1, R05D3.12, R06F6.8, rbd-1, rde-1, rde-12, rga-3, rha-2, rme-8, rod-1, rpn-1, rpn-2, rrf-3, rtel-1, sart-3, scc-2, scc-3, sdha-2, sec-16A.1, sec-31, sel-2,
sep-1, skih-2, smc-4, smg-1, smg-3, smgl-1, smgl-2, spd-5, sqv-6, ssl-1, T05H10.1, taf-6.2, tag-151, tars-1, tat-3, tat-5, tbc-9, tbcd-1, tftc-1, toe-1, top-3B, tpp-2, tra-2, trpp-8, trr-1,
ttc-7, uba-2, ubr-1, ubr-5, uso-1, vars-1, vps-11, vps-13D, vps-16, vps-18, vps-35, vps-54, wrn-1, xpc-1, xpd-1, xpf-1, Y45F10D.7, Y48C3A.20, Y53C12B.1, Y54E10A.11, Y54E2A.4, Y57A10A.31, znfx-1, zyg-8, zyg-9
